Organism: Rattus norvegicus
Source: Gene Ontology annotations
Aspect: biological process
Evidence codes: IDA direct assay; IEA electronic annotation; IMP mutant phenotype; ISO sequence orthology; ISS sequence or structural similarity

Genes annotated directly (9):
- Clcn3 (Cl-/H+ antiporter 3): acts upstream of or within, ISO
- Cx3cl1 (C-X3-C motif chemokine ligand 1): involved in, IDA PMID:16019082
- Ifnb1 (interferon beta 1): involved in, ISS; ISO
- Mink1 (misshapen-like kinase 1): involved in, IMP PMID:21048137
- Nell2 (neural EGFL like 2): involved in, IDA PMID:12941464
- Prkn (parkin RBR E3 ubiquitin protein ligase): involved in, ISS
- Tmem175 (transmembrane protein 175): involved in, ISS; IEA; ISO
- Tsc22d4 (TSC22 domain family, member 4): involved in, ISS; ISO
- Tyro3 (TYRO3 protein tyrosine kinase): involved in, ISS; ISO

Genes annotated directly: involved in, ISO (7):
Chmp2b Dctn1 Haao Map1a Psen2 Slc8a2 Taok1

Genes annotated directly: involved in, IEA; ISO (4):
Aim2, Chrna1, Fggy, Prkaa1

Further genes annotated to more specific terms (48):
Atp6v1d P2rx2 P2ry4 Atp6v1g3 Atp6v1g2 Cacnb4 Htr1b Adora1 Atp6v0e2 Atp6v0a4 Calb1 Atp6v1e1 P2rx1 Sv2b Cacna1b Atp6v0c Marcksl1 Ncs1 Npy1r P2ry1 Cnr1 Atp6v1a Tspoap1 Atp6v1b1 Rimbp2
Atp6v1c1 Erc2 Atp6v1g1 P2ry2 Atp6v1b2 Erc1 Calb2 Cacna1d Cacnb2 Atp6v0a1 Slc17a7 Atp6ap2 Osbpl2 Atp6v1h Atp6v1f Kcnh1 Atp6v0d1 Atp6ap1 Cacna1a Atp2b3 Npy Cacna1e Cdk5

GO term: neuron cellular homeostasis
The cellular homeostatic process that preserves a neuron in a stable, differentiated functional and structural state.
Identifier: GO:0070050
Synonyms: neuron maintenance
Parent terms: is a cellular homeostasis
Child terms with annotated genes: synaptic vesicle lumen acidification (20); regulation of presynaptic cytosolic calcium ion concentration (29)
